Gene set: NCIH1092
Species: Homo sapiens
Database: Harmonizome dataset CCLE Cell Line Gene CNV Profiles
Description: disease: carcinoma; classic small cell lung cancer (lung primary) (Cell Line Ontology, CLO_0007980)
Set type: cell line
Association: gene-cell line associations by copy number variation of gene across cell lines
Measurement: copy number variation by microarray

High copy number (545):
MSN, LUZP2, DDX11L10, NOL9, PLEKHG5, TAS1R1, TNFRSF25, HES2, ESPN, MIR4252, PHF13, THAP3, ZBTB48, DNAJC11, KLHL21, HES3, RPL22, GPR153, ACOT7, RNF207, ICMT, CHD5, KCNAB2, NASP, CCDC17,
RPS15AP10, TMEM69, GPBP1L1, KLHL27, RLF, PNLDC1, MRPL18, TCP1, SNORA29, SNORA20, LOC100129518, ACAT2, SPIN2B, BMP8B, OXCT2, PPIE, ARHGAP6, AKR1A1, MAST2, CFHR1, IMMP2L, MYCL, TRIT1, PTCH1, SH3BP4,
SPATA31A1, FAM74A1, GLYCAM1, DCD, LACRT, SPAG16, AFDN-DT, ADARB2-AS1, LINC01558, LINC00602, LINC00473, TBXT, C6orf118, RPS6KA2-IT1, MIR1913, PDE10A, SFT2D1, PRR18, LOC100289495, MPC1, PPP1R1A, PDE1B, HPCAL4, DACT2, GTSF1,
HNRNPA1, LINC02381, NFE2, MIR3198-2, CBX5, SMUG1, RBFOX1, THBS2, MIR3939, CEP43, RNASET2, SLC22A2, LPAL2, SLC22A3, SMOC2, COL9A2, ZMPSTE24, TMCO2, NCKAP1L, AQP7P3, LOC642929, ARHGAP11B, HOXC6, MIR196A2, HOXC9,
HOXC8, HOTAIR, HOXC11, HOXC10, HOXC12, LOC100240734, LOC100240735, HOXC13, HOXC13-AS, MAS1, AIRN, IGF2R, LOC729603, SLC22A1, CSMD1, MIR148B, GPR84, FLJ12825, HOXC5, MIR615, HOXC4, LINC00242, PHF10, C6orf120, DYNLT2,
LALBA, OR8S1, LINC00574, ERMARD, WDR27, CCR6, GPR31, TBP, PDCD2, PSMB1, LOC154449, MIR4644, DLL1, TTLL2, FAM120B, UNC93A, PLG, CAHM, PACRG-AS1, DKFZp451B082, COPZ1, ZNF385A, PPIEL, SNORA55, PABPC4,
ANP32D, LYLDT1, TYW3, TCP10L2, QKI, TCP10L3, HGC6.3, FRMD1, CCNY, AFDN, ITGA5, PPT1, ZNF641, H1-7, KIF25, UQCRB, MAP3K4, PACRG, AGPAT4-IT1, AGPAT4, MST1P2, OR10AD1, CCDC184, PCED1B-AS1, PCED1B,
MIR4698, CRYZ, ASB8, PFKM, CAP1, SLC38A4, MFSD2A, AMIGO2, NT5C1A, HEYL, CDC73, LINC00938, SCAF11, SLC38A1, SENP1, TMEM106C, SLC9A1, RPA2, ZDHHC18, PIGV, SFN, ARID1A, SOD2, WTAP, ARID2,
SLC38A2, COL2A1, GPN2, GPATCH3, SLC48A1, FAM76A, IFI6, SCARNA1, PPP1R8, STX12, PTAFR, RNU11, GMEB1, RPAP3, ENDOU, RAPGEF3, HDAC7, LINGO2, PIK3R3, PLEKHA8P1, VDR, NR0B2, DBX2, RACGAP1P1, SMPDL3B,
FGR, THEMIS2, XKR8, SNORA61, SNORA44, SNHG12, SNORA16A, SNORD99, RAB42, TAF12, DNAJC8, NUDC, KDF1, YTHDF2, PPHLN1, PRICKLE1, MIR1976, RPS6KA1, MED18, HMGN2, PHACTR4, OPRD1, TRNAU1AP, RPS6KA2, SNHG3,
RCC1, ATP5IF1, SESN2, TRNP1, TENT5B, AHDC1, TMEM200B, SRSF4, EPB41, RUNX3, DHDDS, CFAP418-AS1, LIN28A, EYA3, ANO6, NELL2, WDTC1, RPL21P28, TWF1, HTR1D, PUS7L, IRAK4, PDIK1L, LDLRAP1, TRIM63,
SLC30A2, MTFR1L, SELENON, LOC646471, AUNIP, PAQR7, EXTL1, MAN1C1, CLIC4, ID3, E2F2, MIR3917, STMN1, PAFAH2, FAM110D, ZNF593, SH3BGRL3, CNKSR1, CATSPER4, CEP85, CD52, UBXN11, CRYBG2, ADAMTS20, PTPRU,
ZNF683, OR2A5, RPL11, ELOA, ELOA-AS1, PITHD1, GALE, HMGCL, LYPLA2, FUCA1, MDS2, MIR378F, CNR2, LOC644961, LOC339529, HNRNPR, MIR4684, EPHA8, MIR4253, EPHB2, C1QA, C1QC, C1QB, IL22RA1, IFNLR1,
TEX46, MIR3115, KDM1A, NIPAL3, RCAN3AS, RCAN3, LUZP1, STPG1, GRHL3, MACO1, LOC284632, MECR, ALPL, SDC3, TCEA3, ASAP3, SNORD103C, SNORD103B, SNORD103A, WNT4, OR6B1, OR2F1, CD164L2, SYTL1, MAP3K6,
FCN3, TMEM222, TMEM117, GPR3, ZNF436, ZNF436-AS1, SRRM1, ZBTB40, RAF1, PEF1, COL16A1, LDC1P, NKAIN1, OR2F2, RAP1GAP, PRKN, SNRNP40, SRSF10, PNRC2, ECE1, DCDC2, LOC100506801, USP48, ZCCHC17, LCK,
SERINC2, MYOM3, LINC01226, TINAGL1, HCRTR1, SYF2, TSSK3, FAM229A, MARCKSL1, BSDC1, NCMAP, PUM1, MIR548AC, MIR4254, FABP3, DCDC2B, IQCC, CCDC28B, MTMR9LP, TMEM234, FAM167B, EIF3I, TXLNA, LINC01141, PLA2G2F,
FAM43B, CAMK2N1, MUL1, HDAC1, KCNIP4, ZBTB8B, KPNA6, HP1BP3, SH2D5, KIF17, PINK1, DDOST, ADGRB2, CSMD2-AS1, HMGB4, C1orf94, ENTPD4, R3HCC1, TNFRSF10A-DT, LDLRAD2, PLA2G2D, OTUD3, PLA2G2E, PLA2G2A, PLA2G5,
VWA5B1, UBXN10, PLA2G2C, NKX3-1, RHCE, EIF4G3, TMEM39B, FNDC5, S100PBP, TRIM2, EGR3, SORBS3, PDLIM2, BIN3-IT1, C8orf58, RNF186, CCAR2, BIN3, KLHDC7A, CDA, NBPF3, PADI4, AKR7A2, UBR4, NKX2-6,
TNFRSF10A, TNFRSF10B, TSLIG1, KHDRBS1, LOC100507156, LOXL2, CHMP7, PADI6, RCC2, HSPG2, SPOCD1, ZBTB8A, IGSF21, HTR6, NBL1, PEBP4, TMCO4, HPCA, TMEM54, ACTL8, PADI1, SFTPC, REEP4, LGI3, NEFL,
STC1, BMP1, NEFM, MACROD2, RHOBTB2, MIR4695, TAS1R2, ALDH4A1, TRIM62, AK2, AZIN2, RBBP4, MIR3605, SLC66A1, EMC1, AKR7A3, LOC100506730, MRTO4, SDHB, NHSL3, YARS1, SYNC, TNFRSF10D, LOC286059, TNFRSF10C,
LOC254896, MICOS10, MICOS10-NBL1, OR2T29, TAS2R42, PIWIL2, LOC286114, GFRA2, DOK2, RNF19B, ADAMDEC1, ADAM7, PHYHIP, POLR3D, MIR320A, HR, NUDT18, PADI2, ARHGEF10L, ZSCAN20, ZNF362, PHC2, CSMD2, AKR7L, TMEM50A,
C1orf216, CLSPN, SLC39A14, XPO7, RSRP1, ADRA1A, CPLANE2, ARHGEF19, PTP4A2, SFPQ, DPYSL2, KCTD9, BNIP3L, PNMA2, FZD3, NCDN, PPP2R2A, PAX7, KIAA0319L, DOCK5

Low copy number (423):
SMIM1, GFOD3P, PACSIN2, LOC729911, TNFRSF14, TTLL1, BIK, TSPO, LINC01346, LRRC47, CEP104, SMTNL2, MIR4689, MLIP-IT1, C1orf174, LOC115110, MCAT, TP73, CCDC27, LOC284661, DFFB, LINC01134, MIR4417, HLA-DMA, EFCAB6-AS1,
LINC00229, LINC00207, PNPLA3, RTL6, PARVG, NUP50-DT, KIAA0930, MIR1249, UPK3A, GTSE1-DT, PKDREJ, CDPF1, TTC38, GTSE1, TRMU, PPARA, TUBB8, NPHP4, MPPED1, TMLHE, TTLL12, DUSP22, SIRAL2, PNPLA5, MIR4762,
SAMM50, SMC1B, RIBC2, WNT7B, PRR34-AS1, MIRLET7B, MIR3619, MIR4763, LOC730668, PRR34, LINC00899, MIRLET7A3, LINC00898, LOC284933, MIR3201, MIR4535, RABL2B, LMF2, MAPK8IP2, MIOX, SCO2, NCAPH2, ADM2, RPL23AP82, ZBED4,
LOC90834, SYCE3, TUBGCP6, KLHDC7B, ALG12, BRD1, HDAC10, MAPK12, PIM3, IL17REL, MMP23A, MUC20, PANX2, IDI2-AS1, IDI1, IDI2, GTPBP4, LARP4B, LINC00200, PTP4A1, NUP50, ACR, CHKB-DT, SHANK3, ARSA,
MOV10L1, MAPK11, CHKB, RETREG1, COPS9, MIR5699, DIP2C-AS1, ABCG2, PARVB, MIRLET7BHG, CERK, GRAMD4, TYMP, SLC35E2A, CDK11A, CDK11B, ATXN10, TRIM22, SP140L, ZMYND11, ARHGAP8, SULT4A1, PLXNB2, MLC1, EFCAB6,
LMCD1-AS1, AJAP1, PHF21B, OTOS, SHISAL1, HDAC4, FBLN1, CELSR1, DENND6B, SELENOO, WDR37, PASK, TRABD, SBF1, CRELD2, BICD1, ZDHHC11, SCUBE1, PPP6R2, NBEA, SLIT3, ADGRB3, CALHM1, PRR5, SLC25A18,
MIR3667HG, CYP21A1P, CYP21A2, TNXA, MCCD1, ERVFRD-1, NOL7, SMIM13, RANBP9, LOC100130357, TBC1D7, SIRT5, RNF182, KRT82, ZNF385B, HLA-DRA, FKBPL, ATF6B, AIF1, NFKBIL1, SNORD84, ATP6V1G2, LTB, LTA, NCR3,
LST1, TNF, DXO, WHR1, C4B, C4A, C4B_2, MIR1236, MICB, TSBP1, ELOVL2, TMEM14B, MAK, TMEM170B, CD83, MCUR1, KRT86, TBC1D22A, BTNL2, APOM, LY6G5C, LY6G5B, GPANK1, C6orf47, CSNK2B,
MIR4646, DDX39B, ATP6V1G2-DDX39B, SNORD117, SNHG32, SKIC2, SNORD48, NEU1, HSPA1B, SNORD52, C2, NELFE, CFB, SLC44A4, ZBTB12, EHMT2, VWA7, VARS1, SAPCD1, LY6G6E, ABHD16A, LY6G6F, MPIG6B, CLIC1, LY6G6C,
LY6G6D, DDAH2, MSH5, MSH5-SAPCD1, TNXB, TMEM14C, GFOD1, SCARNA27, EEF1E1, EEF1E1-BLOC1S5, BLOC1S5, PIP5K1P1, HCG23, MYLIP, MIR4639, NRN1, HULC, SLC35B3, HLA-B, HSPA1A, LSM2, HSPA1L, ARL4C, EDN1, TFAP2A-AS1,
TFAP2A, LINC00518, MIR5689, PAK1IP1, ENTREP2, TINAG, TXNDC5, SNRNP48, FAM217A, FAM50B, GMPR, RNF5, EGFL8, AGPAT1, PRRT1, LOC100507547, PPT2, PPT2-EGFL8, BAG6, SNORA38, BMP6, PPP1R3G, MIR3691, SSR1, GPSM3,
PBX2, AGER, RIOK1, RREB1, CAGE1, DIP2C, MDC1, TUBB, FLOT1, IER3, GCM2, PPP1R18, NRM, DHX16, C6orf136, ATAT1, ECI2, PRP4K, PRRC2A, DSP, RPP40, TUBB2B, LINC01011, LOC100507194, TUBB2A,
NQO2, HTATSF1P2, BPHL, RIPK1, KRT84, ADTRP, KRT83, LY86, HIVEP1, SFTA2, MIR4640, DDR1, VARS2, GTF2H4, MUC21, CALHM2, DTNBP1, CHKB-CPT1B, CPT1B, TEX56P, NOTCH4, CDYL, MIR4645, SERPINB9, SERPINB9P1,
SERPINB6, OR52N1, OR52N5, GNL1, HLA-E, MUCL3, MUC22, HCG27, TCF19, POU5F1, TAFA5, CDSN, C6orf15, HLA-C, MIR877, ABCF1, PPP1R10, PRR3, MRPS18B, LOC100506207, PDE4DIP, PSORS1C2, C6orf52, SYCP2L, PDCD11,
PSORS1C1, ELOVL2-AS1, SERPINB1, PRDM16, PXDC1, HLA-L, RPP21, PSORS1C3, DZIP1L, GCNT2, OR4N3P, LY86-AS1, LYRM4, WRNIP1, NEDD9, TRIM15, TRIM10, TRIM40, TRIM26, LINC01600, WDR46, RPS18, B3GALT4, FOXC1, REREP3,
F13A1, TRIM31, RXRB, COL11A2, HLA-DPA1, MIR219A1, SLC39A7, HSD17B8, HCG25, VPS52, RING1, BTNL9, POLR1H, PPP1R11, MIR4638, RNF39, PHACTR1, SPATA45, TRIM39-RPP21, TRIM39, KRT75, HLA-DOA, BRD2, OR2V1, TRIM41,
HUS1B, IRF4, FOXQ1, FOXF2, KRT85, HCP5, HCG26, OR2V2, TRIM7, LOC653513, PFN1P2, AAR2, HCG17, HCG18, NBPF9, EPB41L1, TRIM52, MICA, IRAK2, LINC01310, LOC63930, HCG22, HLA-DPB1
